Organism: Homo sapiens
Source: Harmonizome dataset GWASdb SNP-Disease Associations
Set type: disease
Association: gene-disease associations by manual GWAS curation
Measurement: genetic association by data aggregation from genome-wide association and other genetic association studies

Genes (681):
ACKR1, GGT1, ARHGEF3, HCP5, LUC7L, SLC22A12, NRXN2, RCL1, CCND3, SH2B3, TMPRSS6, PSMD13, JMJD1C, SLC2A9, LST1, G6PD, MUC22, MICB, HLA-B, PSORS1C1, TAOK1, TNF, CARMIL1, HLA-C, ZFPM2,
TNXB, SKIC2, SNORD48, PSORS1C3, HFE, ATF6B, LIPC, C6orf47, AIF1, SLFN14, ABHD16A, PSMD3, TMCC2, CDSN, PRRC2A, CDKN2A, NOTCH4, EHD3, ABCG2, TSBP1, ALPL, GPSM3, PNPLA3, GP1BA, DNM3,
BAK1, ATP6V1G2-DDX39B, MARCHF8, ABCC4, GCKR, GPLD1, MICA, THPO, CABLES1, CBL, ITPK1, HLA-DOA, IRF1, CFAP251, THADA, PRKAG2, MUCL3, BRD3, RAD51B, BAZ2A, EXOC3L4, SLC14A2, TNFRSF13B, FEN1, PLCB4,
TPM4, THRB, PLEC, HCG27, TIMM23, ALDH2, CXCR6, MEF2C, DDX39B, CCHCR1, DOCK7, FKBPL, LTB, HBA1, DENND4A, TAP2, TMEM79, C2, PDIA5, BRAP, TRIM58, SAMM50, UBE2L3, MFN2, NELFE,
WDR72, RNF39, POLR1HASP, MUC21, C6orf15, TRIM26, CDK6, RYR3, ARVCF, RPS11, XPO7, TERT, DDR1, LRP2, PRKCE, ABO, TYMP, HLA-DOB, CCDC162P, COPZ1, GNL1, TFR2, CETP, KIDINS220, GRM5,
SLC8A1, BAZ1B, NBEA, GPC6, POLR1H, MMP26, TRIM31, ITGA4, HCG18, LOC284294, BCAS3, NALCN, BICRA, TCF19, GALP, GRM8, SLC26A7, GPSM2, NCAPH2, DSCAM, MCM8, TRIM10, CYP7B1, NEIL2, EPHA5,
LOC728989, POU5F1, EPO, MMP25, DMD, MAST4, WDR27, ADAM18, ABCB9, BTNL2, NEDD9, UBE4A, ABCF1, HLA-DMA, DYSF, PITPNM2, AOAH, FGGY, CLCC1, NSL1, PPP1R18, MCCD1, EVI5L, PSD3, OR12D3,
CACNA1E, DYRK1A, GPC5, TGFA, CMTM8, LTA, SFTA2, EGFLAM, NAV2, ZFP90, PLCL1, BRD2, SGCZ, SLCO5A1, HMGXB3, FAM174B, ZDHHC19, SLC24A3, AHRR, BCAT1, GTF2H4, PC, GRIN2A, VRK1, DPP10,
CLASP2, HLA-DQA1, PAG1, TATDN3, DPYD, GALNT14, LOC100133207, DAB1, FAM234A, C1orf174, RPS6KA2, GAS7, MRPS23, EYS, VARS2, PPP1R11, TRIM15, NLN, TLL1, PTGER3, DLC1, CHD4, FAM227B, FLOT1, PRKAR1B,
S1PR1, LOC728730, HMCN2, TUBB, DCC, TLR8, ANGPT1, TNR, LIMCH1, PPP1R12B, PRKG1, CDK4, RORA, ZMYM6, STRN, SOX5, PLA2G2C, MYOF, LINC01194, ARHGAP6, MPL, CDC20, ADAMTS9-AS2, PCOLCE2, EIF2AK1,
FOXP2, IL2RB, CCDC102B, PARD3B, TCF7L2, CDC42BPA, CACNA1C, TC2N, PROM1, ATG2B, WSB1, EIF3J, SLIT3, CCRL2, VSIG10, GRHL2, SLC22A1, FAM184A, SLC35A1, ABCA1, ZDHHC17, CSRP2, FOXK1, ENTREP2, DLGAP1,
SDK2, NCOR2, GRID2, COP1, PCNX2, THBS4, MIA2, SPP2, XPO5, CAPN10, NRXN1, LYPD4, IL1RAPL2, GLIS3, MALRD1, UNC5C, CHMP4C, SORCS2, PLAC1, PXYLP1, MACROD2, MS4A14, BUD23, KRT7, FAM107A,
IPO7, KCNC1, TNN, CDH23, ERICH6B, CDCA8, SP140L, PLCL2, LOC100129636, PRKN, ZNF2, PCM1, ZNF514, FRMPD4, ENPP1, PROX1-AS1, C2orf42, MYO10, GCDH, LRRC4B, GRAP2, AP1B1, PSORS1C2, PAK5, ATXN7L1,
MLLT3, RASGRF2, ZNF639, SLC7A11, PRSS55, NPAS3, APOC1, IRF2, TSSK3, RHOT1, TSPAN5, CCDC6, RBBP8NL, TP53TG1, JAKMIP1, KDM4C, ABL1, TTC13, NAALADL2, LOC100128993, CPA6, CYFIP1, SYNDIG1, BRCC3, BDNF,
SNX31, PKNOX2, TOP6BL, NKAIN2, KCNQ1, ZNF385B, RBFOX1, LRRC4C, KLHL1, IPO8, ATP2B3, PTPRT, ZFHX4, AAA1, PDE8A, RALGAPB, RASA1, CNNM1, ERBB4, VWA8, SRC, ADCK1, SLC1A3, CAPN9, AP2A1,
HAO2, TRPV4, EHD4, MYT1, LTBP1, MBNL2, RAB7A, MRAS, MOG, KCNIP3, PGLYRP4, RNF130, TMEM121B, LINC00299, ASTN2, POU6F2, DYNC1H1, AHCYL2, CSNK1G1, RGR, TRIM40, NELL1, PTPRK, COL24A1, CD109,
MAD1L1, LRRTM4, PCLO, GALNTL6, TRIM55, ESRRG, PRRX1, ELP2, DYNC2H1, RELN, MROH9, ADARB1, CREB5, PSTPIP2, CLEC3B, HCG9, MIR100HG, TRAPPC6B, PDE1C, NGFR, INO80C, SLMAP, PTPRD, TIMM44, PRELID3B,
TMLHE, RERG, PITPNC1, FAM168A, SLC6A1, ANO3, CPPED1, ASIC2, BARX2, DUSP14, SP140, TBC1D16, SUSD6, MSI2, FUT9, COL14A1, RSPH9, NUP155, RALYL, ZFP64, GNPTAB, COBL, GRIP1, CRHR2, CROT,
GNG12, FBXO11, TRAPPC12, EFCAB8, TRAF1, SCN4B, ASB9, BAZ2B, ANKFY1, SEZ6L, NRTN, FCHSD1, KSR2, FCRL3, SDK1, FREM1, MAK, ATP11B, SLC39A11, ALK, DENND6A, OLFML2B, SEMA5A, GRIA1, ARNT2,
STON2, ZNF143, IL7, ST3GAL2, OSBPL6, LSAMP, ITSN1, CD36, TUSC3, FAM135B, RPF2, WWC2, PLB1, FRAS1, NBN, NOS1AP, SDCCAG8, CNTRL, CFI, SGMS1, GUSBP1, ABCA17P, LOC284395, TASP1, MYPN,
SLC35D4, P3H3, TSG101, SIPA1L1, CLSTN2, LOC100506354, ARSB, CACNA1I, MED24, RIN3, TXK, CDKL3, PIK3C2B, NAP1L4, SORBS1, ATP6V0A4, PATE1, ANK1, CNTN4, PIEZO1, MAP3K4, LCP1, TNS1, GRM7, ITIH3,
IL23R, RAVER2, TEKT5, IGSF10, DYNC1I1, PPP2R2C, LRRK2, PLAG1, RPH3A, SPOCK2, GNG4, FYCO1, ZAN, CFAP20DC, TRPV1, CSMD1, DEPTOR, UPP2, DIS3L, FAT1, SCD5, ARK2N, RBM47, ARHGAP18, KIRREL3,
ATP10B, ZSWIM5, LVRN, LYN, CYRIB, SPPL2A, PRCC, SMYD3, LRRC2, CNOT4, FBP2, PDE5A, RAI14, PHACTR3, ANTXRL, CEP55, SIPA1L2, ITPR1, PDSS2, FGF6, RSPO4, GM2A, SLC25A21, KCTD18, CALN1,
SCNN1B, ACOT12, CCSER1, ALDH18A1, GOLGA6L2, CPNE4, MDFIC, PTEN, GALNT8, OCA2, NUMB, ZNF804A, KCNA6, HAUS1, SLC6A17, EMCN, LMOD3, CDIN1, GRIA4, TBC1D32, MYB, PRUNE2, TRIM39, SLC17A3, LOC643542,
MRGPRE, GABBR2, B3GNT3, UNC13C, WASF3, CFAP61, ALX4, FSTL5, COL22A1, TRPC1, NTM, SOBP, AKAP6, ITGA1, HS2ST1, SPNS2, LDLRAD4, GNAL, CDKAL1, NXN, TFRC, PDE3A, NFIB, SSBP3, ATP5F1A,
ZDHHC21, CASQ2, SPTA1, TAFA1, STK38, CUBN, GRIK1, CLIC5, DGKI, DGKB, KCTD1, FHOD3, GFRA1, CELF2, ETV1, TREM1, TEK, VRK3, TRIM9, ERGIC2, ANKS1B, FMN2, IRAG2, ATF3, EVC2,
PPP1CB, KCND3, PPT1, HTRA1, CACNB2, UTRN, LOC729911, NR2C2, USP36, PEX10, CDH12, LOC100506371, RXRG, TGFBRAP1, DOCK5, MYOM3, FER1L6, GALNT11, ETV6, FOCAD, TGIF1, DERL1, GRAMD2B, ARHGAP26, SEMA6A,
CMPK2, SCHIP1, TYR, ELMO1, AMPH, PLXNC1

Set: human immunodeficiency virus infectious disease
A viral infectious disease that results_in destruction of immune system, leading to life-threatening opportunistic infections and cancers, has_material_basis_in Human immunodeficiency virus 1 or has_material_basis_in Human immunodeficiency virus 2, which are transmitted_by sexual contact, transmitted_by transfer of blood, semen, vaginal fluid, pre-ejaculate, or breast milk, transmitted_by congenital method, and transmitted_by contaminated needles. The virus infects helper T cells (CD4+ T cells) which are directly or indirectly destroyed, macrophages, and dendritic cells. The infection has_symptom diarrhea, has_symptom fatigue, has_symptom fever, has_symptom vaginal yeast infection, has_symptom headache, has_symptom mouth sores, has_symptom muscle aches, has_symptom sore throat, and has_symptom swollen lymph glands. (Human Disease Ontology, DOID_526)
Link: http://jjwanglab.org/gwasdb/gwasdb2/gwasdb2/go_trait/DOID:526
